Curated Gene Ontology annotations of one organism
Evidence codes: EXP inferred from experiment; IDA direct assay; IEP expression pattern; IGI genetic interaction; IMP mutant phenotype; IPI physical interaction; ISS sequence or structural similarity; ND no data

cellular_component (cellular component, GO:0005575)
- BTG-26 (Aldehyde dehydrogenase family 7 member A1): is active in, ND

chloroplast membrane (cellular component, GO:0031969)
- BAT2 (1-acyl-sn-glycerol-3-phosphate acyltransferase BAT2, chloroplastic): located in, IDA PMID:10398728

cytoplasm (cellular component, GO:0005737)
- HB2 (Anaerobic nitrite reductase HB2): located in, ISS

glyoxysome (cellular component, GO:0009514)
- P25248 (Isocitrate lyase): located in, ISS

mitochondrial inner membrane (cellular component, GO:0005743)
- MT-CYB (Cytochrome b): located in, ISS

nucleolus (cellular component, GO:0005730)
- M3KE1 (MAP3K epsilon protein kinase 1): located in, IDA PMID:15292395

nucleus (cellular component, GO:0005634)
- HB2: located in, ISS
- Q96348 (Inositol-3-phosphate synthase): located in, ISS
- KCP1 (KID-containing protein 1): located in, IDA PMID:12631331
- ET (Protein EFFECTOR OF TRANSCRIPTION): located in, EXP PMID:16244914
- Q43124 (DNA sliding clamp PCNA): located in, ISS

plasma membrane (cellular component, GO:0005886)
- M3KE1: located in, ISS
- Q9ARH1 (non-specific serine/threonine protein kinase): located in, IDA PMID:12374299

protein folding chaperone complex (cellular component, GO:0101031)
- P23-1 (Co-chaperone protein p23-1): part of, IDA PMID:20349287

protein storage vacuole (cellular component, GO:0000326)
- BNM2A (BURP domain-containing protein BNM2A): located in, EXP PMID:19714473
- BNM2C (BURP domain-containing protein BNM2C): located in, EXP PMID:19714473

(3S)-3-hydroxyacyl-CoA dehydrogenase (NAD+) activity (molecular function, GO:0003857)
- O49809 (Glyoxysomal fatty acid beta-oxidation multifunctional protein MFP-a): enables, ISS

1-acylglycerol-3-phosphate O-acyltransferase activity (molecular function, GO:0003841)
- BAT2: enables, IDA PMID:10398728

3-hydroxyacyl-CoA dehydratase activity (molecular function, GO:0018812)
- O49809: enables, ISS

3-hydroxybutyryl-CoA epimerase activity (molecular function, GO:0008692)
- O49809: enables, ISS

3-phosphoshikimate 1-carboxyvinyltransferase activity (molecular function, GO:0003866)
- P17688 (3-phosphoshikimate 1-carboxyvinyltransferase, chloroplastic): enables, ISS

DNA binding (molecular function, GO:0003677)
- ET: enables, ISS

FAD binding (molecular function, GO:0071949)
- NIA2 (Nitrate reductase [NADH] 2): enables, ISS
- NIA1 (Nitrate reductase [NADH] 1): enables, ISS

Hsp90 protein binding (molecular function, GO:0051879)
- P23-1: enables, IDA PMID:20349287

RNA binding (molecular function, GO:0003723)
- BnaC09g11090D (BnaC09g11090D protein): enables, IPI with RNAcentral:URS0000BFA223_3708, RNAcentral:URS0000C1E5DF_3708, RNAcentral:URS0000D77E1E_3708 PMID:36273579

acyl-lipid (n+3)-(Z)-desaturase (ferredoxin) activity (molecular function, GO:0102850)
- P48627 (Omega-6 fatty acid desaturase, chloroplastic): enables, EXP PMID:8066133

acyl-lipid omega-3 desaturase (cytochrome b5) activity (molecular function, GO:0102859)
- FAD3 (Acyl-lipid omega-3 desaturase (cytochrome b5), endoplasmic reticulum): enables, EXP PMID:1455229

delta(3)-delta(2)-enoyl-CoA isomerase activity (molecular function, GO:0004165)
- O49809: enables, ISS

enoyl-CoA hydratase activity (molecular function, GO:0004300)
- O49809: enables, ISS

glycero-3-phosphocholine acyltransferase activity (molecular function, GO:0106158)
- GPC1 (Glycerophosphocholine acyltransferase 1): enables, EXP PMID:27758859

hydroxymethylpyrimidine kinase activity (molecular function, GO:0008902)
- BTH1 (Thiamine biosynthetic bifunctional enzyme BTH1, chloroplastic): enables, IGI PMID:9700068

inositol-3-phosphate synthase activity (molecular function, GO:0004512)
- Q96348: enables, ISS

isocitrate lyase activity (molecular function, GO:0004451)
- P25248: enables, ISS

molybdenum ion binding (molecular function, GO:0030151)
- NIA2: enables, ISS
- NIA1: enables, ISS

phosphoglucomutase activity (molecular function, GO:0004614)
- PGMP (Phosphoglucomutase, chloroplastic): enables, ISS

protein binding (molecular function, GO:0005515)
- SCL1 (SCARECROW-like protein): enables, IPI with UniProtKB:O22446 PMID:15604690
- KCP1: enables, IPI with UniProtKB:O22446 PMID:12631331

protein folding chaperone (molecular function, GO:0044183)
- ME-leaN4 (Late embryogenesis-abundant protein): enables, IDA PMID:31012266

protein serine kinase activity (molecular function, GO:0106310)
- M3KE1: enables, EXP PMID:11489177

protein serine/threonine kinase activity (molecular function, GO:0004674)
- M3KE1: enables, IDA PMID:11489177
- Q9ARH1: enables, IDA PMID:12374299

protein-folding chaperone binding (molecular function, GO:0051087)
- P23-1: enables, IDA PMID:20349287

sinapine esterase activity (molecular function, GO:0050285)
- Q3ZFI4 (Sinapine esterase): enables, IDA PMID:18036206

small molecule binding (molecular function, GO:0036094)
- DGAT1-4 (O-acyltransferase): enables, EXP (has input ChEBI:15534; has input ChEBI:15346) PMID:30420764; enables, IPI with ChEBI:15346, ChEBI:15534 PMID:30420764

thiamine-phosphate diphosphorylase activity (molecular function, GO:0004789)
- BTH1: enables, IGI PMID:9700068

CDP-diacylglycerol biosynthetic process (biological process, GO:0016024)
- BAT2: involved in, IDA PMID:10398728

fatty acid beta-oxidation (biological process, GO:0006635)
- O49809: involved in, ISS

floral organ abscission (biological process, GO:0010227)
- APETALA2 (AP2/ERF domain-containing protein): involved in, IMP PMID:22479468

floral organ senescence (biological process, GO:0080187)
- APETALA2: involved in, IMP PMID:22479468

flower structural organization (biological process, GO:0048461)
- APETALA2: involved in, IMP PMID:22479468

positive regulation of DNA-templated transcription (biological process, GO:0045893)
- KCP1: involved in, IDA PMID:12631331

protein autophosphorylation (biological process, GO:0046777)
- M3KE1: involved in, IDA PMID:11489177

protein folding (biological process, GO:0006457)
- P23-1: involved in, IDA PMID:20349287

regulation of cell division (biological process, GO:0051302)
- M3KE1: involved in, IDA PMID:11489177

response to cold (biological process, GO:0009409)
- KCP1: involved in, IEP PMID:12631331

response to heat (biological process, GO:0009408)
- P23-1: involved in, IEP PMID:20349287

seed development (biological process, GO:0048316)
- APETALA2: involved in, IMP PMID:22479468

thiamine biosynthetic process (biological process, GO:0009228)
- BTH1: involved in, IGI PMID:9700068

Organism: Brassica napus
